Organism: Mus musculus
Source: Enrichr library Allen Brain Atlas
Set type: genes expressed above or below the brain average in a brain structure
Resource: http://www.brain-map.org/

Up-regulated or higher (301):
Enkur, Brd8, Hrh4, Surf4, Aarsd1, Plagl1, Mmaa, Kcna5, Nipsnap3a, Lztfl1, Tmem176a, Sdc4, Cd180, Hdac7, Rfx1, Clcc1, Kiss1, Ssr1, Nr5a1, Slc25a32, Aimp2, Calcr, Frg1, Lrtm1, Msrb2,
P3h1, Pts, Sell, Gpr35, Sft2d2, Prss50, Mlc1, Sfxn1, C19ORF47, Slit2, C2ORF68, Pdik1l, Krt17, Slc6a6, Magel2, APOBEC3B, Rpl19, Nlrp5, Adamts1, AW554918, Cd63, Stat5b, Dock7, Derl2, Zpbp,
Meox2, Accs, Grtp1, Adam29, Rnps1, Zfyve19, Erp29, Epcam, S100a6, Gpc4, Nenf, Galns, Klhl10, Ets2, Slamf1, Nkain4, Fezf1, Cbx5, Sst, Pkd1, ZNF205, SERPINA3, Lars2, Mrgprx2, Parp12,
Traf5, Mtrf1l, Pgr, Rpl37a, Fscn2, Shisa2, Smad5, Odad1, Pdilt, Arhgap36, Acer3, Rnf138, Fzd5, Bcl3, Plxnc1, Itln1, Ssbp4, Efna5, Esyt3, Vwa3a, Mael, Csta1, Vma22, Fbxo8, Rbl1,
Gnas, Otp, Kera, G6pc1, Fgf3, Nipal4, Mafk, Pcsk1, Myom3, Mesd, Rnf135, N4bp2, Rnase9, Reg3g, Itih3, Tm9sf4, NAT6, Prpsap2, Slc26a8, Popdc1, Ager, Hoxd10, Atoh1, Mtmr10, Tmem176b,
Rnf139, Ttll9, Cul7, F3, Plac1, Arl6, Crabp1, Thsd1, Grin2d, Cnn1, C21ORF62, Nup155, CYP4F22, Cdc25c, Anapc4, Thap1, Gucy2c, Gpr101, Tmc6, Slc35e4, Pmch, Cyp1a1, Alpk1, Cited1, Cst11,
C11ORF85, Asb4, Zfp580, Bsx, Col4a3, Tmem160, Rnf128, Gpr174, Tgfbr1, Slc22a13, Slc5a11, Arpc1b, Ccn4, Chd2, Tac2, Sdc2, Entrep1, Rps6ka6, C19ORF43, Lad1, Gpr85, Trim56, Zdbf2, Dpm3, Lrch1,
Spats1, Lepr, Eno4, Pomc, Calr3, Nit2, Vil1, Gpx3, Mpzl2, Fzd8, Itgb5, Fcer1g, Sox11, Plac8l1, Atf7, Siglecl1, Amigo2, Miox, Dlx1, Cnn2, Iah1, Col6a2, Crtc3, Clec12a, Il13ra1,
Ints8, Ryr3, Ripk3, Dio2, Tmem209, Npy2r, Eppin, Aff4, Ccdc15, Esr1, Smc1b, C14ORF180, Trp53rkb, C16ORF52, Baz2b, Nup210, Foxb1, Rnf170, Ar, Rps19, Pou2af1, Dmwd, Tmprss11d, Mtm1, Cpa5,
Stat3, Slc5a3, Rps12, Atp2c2, Pla2g6, Gdpd2, Il6ra, Wif1, Mrgpre, Hdc, Egf, Msto1, Rnh1, Zfp551, Cartpt, Ephb4, Gna15, C8ORF37, Gzmk, Cyp26a1, Hes7, Mycbpap, Agrp, Rfx7, Ptpro,
Scnn1a, Fgfr3, Stmn4, Birc5, Frzb, Polq, Tex9, Hook3, Kif6, Ghrhr, Trim28, Pcsk1n, Psmg2, Vim, Stx3, Ppox, Sgpp1, Fbxl12, Gpc3, Ears2, Isl1, Plcd1, Pkp3, Nudcd2, Pold2,
Sytl4, Gsx1, Tnrc6a, Cdk20, Taf9b, Rabl2, F8, Tle2, Ttc4, Mrgprd, Top3a, Dcbld1, Anks6, Kcne4, Gabrq, Rpl12, Spint2, Txndc11, Cln3, Glod5, Ctsz, C11ORF91, Cdhr2, Cfd, Ccnb1,
Dnajc16

Down-regulated or lower (300):
Srm, Tmprss12, Eid2, Mphosph9, Asap2, Golga1, Nek6, Ank, Frs2, Mindy3, Slc45a1, Stard3, Zfp212, Lgi2, Ybx2, Ndufaf4, Slc75a1, Tmem41a, Park7, Prdx5, C1ORF131, Uggt1, C12ORF5, Sntn, Nploc4,
Tktl2, Nacc2, Atp2b2, Oxr1, Tmed5, Stat2, Ints5, Gdap2, Tmem98, Vwc2l, Stam, C17ORF99, Ddit4, Efr3a, Naa50, Polr1e, Ltb, Pptc7, Wdr38, Star, Prrt3, Gtsf1l, Hpgds, ADSS, Haus5,
Spag4, Tbc1d30, Klrg1, C15ORF59, Opa1, Epha5, Zfp90, Peds1, Hagh, Trnp1, Yipf2, Fmr1, Trim65, Sgk2, Galnt6, ZNF688, Flt3, Nkiras1, Cplx1, Ralgapa1, Nek1, Llgl1, Ckm, Hcfc1r1, Retreg3,
Ube2g1, Rab11fip5, C14ORF93, Zwilch, Taldo1, Spata6, Carf, Pros1, Tecpr2, Poldip2, Ccdc91, Lin52, Ccdc92, Tmtc2, Gstk1, Klhl38, Gnal, Ier5l, Rnf220, Nhlrc1, Tnf, Stk38l, Ngrn, Shroom2, Psmc1,
Ubash3b, Ttll4, Pgp, Txndc8, Mtg1, Kcnj12, Tppp2, Lmnb1, Rassf3, ZNF397, Sgk1, MMP23B, Stmn2, C14ORF2, Stap1, Epha10, Ncapd3, Strbp, Plch1, Lpin3, Pard6a, Pias4, Kcnc3, Hmx2, Atp5mg,
Zbtb42, Cacng7, Scrn3, Heg1, Rnf146, Itsn2, Lgi3, Clgn, Gsn, C2ORF70, Ppm1e, Gcsh, Adamts16, Ccdc87, Gspt1, Gucy1a2, Purg, Scn8a, Adprhl1, C17ORF64, Wdr7, Pigq, Ube4b, Zmat4, C11ORF87,
Usp31, Rasgrp4, Rbm3, Kcnq2, Il13, Mrpl3, Ppp1r14a, Krt12, Virma, Ppp1cb, Pcdhb6, Cfap57, Adamts4, Akt3, Lrig2, Fbxw7, Cntnap1, Krt222, Yrdc, Cldn16, Pex5l, CDK11A, UQCRHL, Mtnr1b, Rapgef1,
Sh3pxd2a, Mecr, Rps19bp1, Rmi1, Extl2, Flvcr2, Hexim1, Gadd45gip1, Kcna1, Fndc5, Supv3l1, Pdcd10, Ezh2, Gtpbp3, Scn1a, Timm8a1, Klrd1, Asb13, Pds5a, Pdzd2, Ttll11, Kcnk1, Ano7, Trim37, Tax1bp3,
Rnf122, Ccdc85b, Cdk8, Fanca, Kcnk6, Nrip3, Ush2a, Ppp5c, KIAA0586, Ncapd2, St3gal6, Hoxb5, C15ORF61, Cldn18, Mgst3, Tmem26, Ss18l2, Igfbp2, Haao, Klhdc1, Tmem63b, ZNF707, Enpp6, Insr, Fabp2,
Tmem25, Tyro3, Ppil3, Ift70b, Cerk, Gpr135, Ndufb6, Tbc1d5, Rhot1, Fam131b, Acta2, Spsb3, Pip4k2c, Pdss2, Hs6st1, Nup188, Pax5, Fn3k, Atp6v1e2, G0s2, Gde1, Rnf5, Rassf5, Ugcg, Cgn,
Dusp23, Gpatch1, Ppib, Ppp2r3a, Psmb3, Treml2, Mrs2, Trim59, Psmd6, Anapc11, Acox3, Angptl6, Nudt19, KIAA1522, Pigz, Krt32, Micall1, Tmem151a, Sfmbt2, Tbl1xr1, Pkib, Mrpl21, Map2k6, Stk10, Zswim2,
Tmc2, Slc6a8, Pphln1, Spa17, Cnnm2, Ube3c, Rimkla, Letm1, Upk1a, Rp2, Klhl4, Inpp5j, Tatdn1, Ankrd7, Gcdh, Itgbl1, Borcs8, Map1lc3b, Tulp1, Higd2a, Col11a2, Ttc9, Klf13, Sparcl1, Abcf2

Gene set: intermediate stratum of THyB-I
